Organism: Rattus norvegicus
Source: Gene Ontology annotations
Aspect: biological process
Evidence codes: IEA electronic annotation; IMP mutant phenotype; ISO sequence orthology

Genes annotated directly (5):
- Eif4g1 (eukaryotic translation initiation factor 4 gamma 1): involved in, ISO
- Pias1 (protein inhibitor of activated STAT, 1): involved in, IEA; ISO
- Rab38 (RAB38, member RAS oncogene family): involved in, IMP PMID:17043139
- Snca (synuclein alpha): involved in, IEA; ISO
- Vps35 (VPS35 retromer complex component): involved in, ISO

Further genes annotated to more specific terms (76):
Acsl3, Actr3, Agr2, Akap5, Akt1, Anxa13, Arf6, Arhgef16, Atp2b4, Atp2c1, Cacng2, Cib1, Clip3, Cln3, Cnpy4, Cnst, Commd1, Dlg1, Dpp10, Dpp6, Dsg1, Efcab7, Egfr, Epb41, Epb41l2,
Epha2, Epha3, Ezr, Gnai1, Gper1, Gpsm2, Grip1, Itga3, Itgb1, Kcnj11, Kif5b, Lgals3, Lrp1, Mir223, Myo5a, Myo5b, Myo5c, Nkd2, Nrxn1, Numa1, Pdpk1, Pgrmc1, Pkp1, Pls1, Ppp1r9b,
Prkaca, Prkci, Prnp, Ptpn9, Rab11a, Rab11fip2, Rack1, Ramp3, Rangrf, Rer1, Rhog, Sorbs1, Sptbn1, Sqstm1, Stac, Stac2, Stac3, Stx3, Stx4, Tnf, Trem2, Vil1, Wnk3, Wnt3a, Zdhhc2,
Zdhhc5

GO term: positive regulation of protein localization to cell periphery
Any process that activates or increases the frequency, rate or extent of protein localization to cell periphery.
Identifier: GO:1904377
Synonyms: up regulation of protein localization to cell periphery; up-regulation of protein localization to cell periphery; upregulation of protein localization to cell periphery
Parent terms: is a positive regulation of protein localization; is a regulation of protein localization to cell periphery
Regulates: positively regulates protein localization to cell periphery
Child terms with annotated genes: positive regulation of protein localization to plasma membrane (69); positive regulation of protein localization to ciliary membrane (1); positive regulation of protein localization to basolateral plasma membrane (1); positive regulation of protein localization to cell cortex (6)
